NADPH regeneration
Homo sapiens, Gene Ontology annotations

A metabolic process that replenishes the cellular or compartmental pool of NADPH by transfer of reducing equivalents from a donor substrate to NADP+, independent of the route or compartment involved.

Identifier: GO:0006740
Synonyms: NADP (reduced) regeneration; NADPH replenishment; reduced NADP regeneration; reduced nicotinamide adenine dinucleotide phosphate regeneration
Parent terms: is a generation of precursor metabolites and energy; is a NADP+ metabolic process
Child terms with annotated genes: pentose-phosphate shunt (14); pentose-phosphate shunt, oxidative branch (4)
Aspect: biological process
Evidence codes: IBA biological aspect of ancestor; IDA direct assay; IEA electronic annotation

Genes annotated directly (6):
- ACO1 (aconitase 1): involved in, IEA
- PGD (phosphogluconate dehydrogenase): involved in, IEA
- NNT (nicotinamide nucleotide transhydrogenase): involved in, IBA
- ALDH1L1 (aldehyde dehydrogenase 1 family member L1): involved in, IDA PMID:19933275; IEA
- ALDH1L2 (aldehyde dehydrogenase 1 family member L2): involved in, IDA PMID:21238436; IEA
- IDH1 (isocitrate dehydrogenase (NADP(+)) 1): involved in, IEA

Further genes annotated to more specific terms (13):
ACACB DERA G6PD H6PD PGLS PRPS2 RBKS RPE RPEL1 RPIA SHPK TALDO1 TKT
